Organism: Homo sapiens
Source: GenCC gene-disease validity submissions

Genes (1):
- EDARADD (EDAR associated via death domain): moderate (autosomal recessive, Ambry Genetics); strong (autosomal recessive, Labcorp Genetics (formerly Invitae)) PMID:11780064 PMID:17354266

Disease: ectodermal dysplasia 11B, hypohidrotic/hair/tooth type, autosomal recessive
Identifier: MONDO:0013983
